Organism: Canis lupus familiaris
Source: Gene Ontology annotations
Aspect: cellular component
Evidence codes: IBA biological aspect of ancestor; IEA electronic annotation

Genes annotated directly (5):
- HAUS1: part of, IEA
- HAUS2: part of, IEA
- HAUS5: part of, IEA; IBA
- HAUS6: part of, IEA
- HAUS7: part of, IBA; IEA

GO term: HAUS complex
A protein complex that localizes to interphase centrosomes and to mitotic spindle tubules and regulates mitotic spindle assembly and centrosome integrity; in human, the complex consists of eight subunits, some of which are homologous to subunits of the Drosophila Augmin complex.
Identifier: GO:0070652
Synonyms: HAUS augmin complex
Parent terms: is a microtubule associated complex
